# TRC complex

Organism: Canis lupus familiaris
Source: Gene Ontology annotations
Aspect: cellular component
Evidence codes: IBA biological aspect of ancestor; IEA electronic annotation

A protein complex found in yeast that contains GET4, MDY2 (GET5), SGT2, and at least two heat shock proteins, HSP104 and YBR137W. The TRC complex transfers tail-anchored (TA) proteins to GET3 for targeting to the endoplasmic reticulum membrane.

Genes annotated directly (2):
- SGTB (small glutamine rich tetratricopeptide repeat co-chaperone beta): part of, IEA
- SGTA (small glutamine rich tetratricopeptide repeat co-chaperone alpha): part of, IBA; IEA

Identifier: GO:0072380
Synonyms: TMD recognition complex
Parent terms: is a ER membrane insertion complex
